Pathway: cyclooxygenase mediated pathway of arachidonic acid metabolism
Species: Homo sapiens
Database: Rat Genome Database Pathway Ontology annotations
Description: The cyclooxygenase pathway is one of the three major routes of arachidonic acid oxygenation.
Identifier: PW:0000461
Parent terms: is a arachidonic acid metabolic pathway
Child terms with annotated genes: prostaglandin metabolic pathway (10)
Evidence codes: TAS traceable author statement

Genes annotated directly (6):
- ANXA1 (annexin A1): TAS PMID:18761105
- MKNK1 (MAPK interacting serine/threonine kinase 1): TAS PMID:18761105
- PLA2G4A (phospholipase A2 group IVA): TAS PMID:18761105; TAS PMID:22679221
- PTGS1 (prostaglandin-endoperoxide synthase 1): TAS PMID:22679221; TAS PMID:23063076
- PTGS2 (prostaglandin-endoperoxide synthase 2): TAS PMID:22679221; TAS PMID:23063076
- VIM (vimentin): TAS PMID:18761105

Further genes annotated to more specific terms (10):
AKR1A1, AKR1B1, AKR1C3, CBR1, HPGDS, PRXL2B, PTGDS, PTGES, PTGES2, PTGES3
